Beta ketothiolase deficiency
Homo sapiens, Enrichr library Rare Diseases AutoRIF ARCHS4 Predictions

Set type: genes associated with a disease
Resource: https://amp.pharm.mssm.edu/geneshot/

Genes (200):
A1CF, A2M, AADAC, ABCB11, ABCB4, ABCC2, ABCC6, ABCG5, ABCG8, ACAA1, ACOT12, ACOX2, ACSM2A, ACSM2B, ACSM5, ADH1A, ADH1C, ADH4, ADH6, AFM, AGT, AGXT, AGXT2, AHSG, AKR1C4,
ALB, ALDH4A1, AMBP, AMDHD1, ANG, ANGPTL3, AOX1, APCS, APOA2, APOA5, APOB, APOC1, APOC2, APOC3, APOC4-APOC2, APOH, ARG1, ASGR1, ASGR2, ASL, ATRN, BAAT, BHMT, BHMT2, C2,
C3P1, C4A, C4B, C4BPA, C4B_2, C6, C8A, C8B, C9, CES1, CFB, CFH, CFHR2, CFHR3, CFHR4, CFHR5, CFI, CP, CPB2, CYP2A6, CYP2C18, CYP2C8, CYP2C9, CYP2D6, CYP2E1,
CYP4A11, CYP4A22, CYP4F2, CYP8B1, DPYS, ECHDC2, EHHADH, ENTPD5, EPHX1, F11, F12, F13B, F2, F5, F7, F9, FABP1, FGA, FGB, FGG, FGL1, FMO3, FMO5, FTCD, G6PC1,
GCKR, GJB1, GLYCTK, GPT, GYS2, H6PD, HABP2, HAO1, HAO2, HGD, HGFAC, HNF4A, HP, HPD, HPN, HPR, HPX, HRG, HSD17B6, HYAL1, INHBC, ITIH1, ITIH2, ITIH3, ITIH4,
KNG1, LDHD, LPA, MAOB, MAT1A, MBL2, MLXIPL, MST1, MST1P2, MTND4P20, NR1H4, NR1I2, ORM1, ORM2, OTC, PAH, PC, PCK1, PCK2, PCYT2, PIPOX, PLA2G12B, PLG, PLGLB2, PON1,
POR, PROC, PRODH2, PROS1, RBP4, RGN, RNF128, RP11-903H12.5, RP4-608O15.3, RP5-966M1.6, RRBP1, SAA4, SEC16B, SELENOP, SEMA4G, SERPINA1, SERPINA10, SERPINA11, SERPINA3, SERPINA4, SERPINA5, SERPINA7, SERPINC1, SERPIND1, SERPINF2,
SHMT1, SLC22A1, SLC22A7, SLC25A47, SLC27A2, SLC28A1, SLC2A2, SLC38A3, SLC39A14, SLCO1B1, SMLR1, TAT, TDO2, TF, TFR2, TM4SF5, TMPRSS6, TMT1A, UGT1A4, UGT2B10, UGT2B15, UGT2B4, UGT2B7, UROC1, VTN
